Golgi medial cisterna
Gallus gallus, Gene Ontology annotations

The middle Golgi cisterna (or cisternae).

Identifier: GO:0005797
Synonyms: Golgi apparatus medial cisterna
Parent terms: is a Golgi cisterna
Aspect: cellular component
Evidence codes: IBA biological aspect of ancestor; IEA electronic annotation

Genes annotated directly (2):
- GOSR1 (golgi SNAP receptor complex member 1): is active in, IBA
- HID1 (HID1 domain containing): is active in, IBA | located in, IEA

Genes annotated directly: located in, IEA (4):
B3GALT6, MAN2A1, TMEM59, YIPF6
